# ETV1 (ETS variant transcription factor 1)

Organism: Homo sapiens
Source: ChEA3 tissue library, hematopoietic
Content: genes co-expressed with the factor in samples of this tissue

Co-expressed genes (300):
PDGFRA BLID PRRX1 NT5E LPAR1 PCDH18 FAT1 PSD3 SNED1 PLXNA1 DCBLD2 DDR2 WNT5A GPR39 MXRA8 LAMC1 PTGFR CLMP TUBB3 IRS1 LRP1 NIBAN2 SMAD6 FZD8 GFRA1
TBX18 TNC PAMR1 TBX2 KCND2 CA12 NOTCH3 MMP2 BDKRB2 MRGPRF SH3PXD2B HMCN1 LAMA4 TBX15 KITLG MMP14 LAMB1 CDH11 ZCCHC24 SNPH KCNMA1 PPL LOXL1 PCDHGA12 GALNT5
TEAD1 PHLDA1 RP11-235P11.1 SOX9 KCNK15 B3GNT9 COL6A3 SEMA5A PTPRU PDGFRB SLIT2 CCND1 RP11-795J1.2 CAVIN3 EBF3 COL14A1 SPATA18 COL6A1 MRC2 SCARA3 ISM1 SHISAL1 ITPR3 FN1 THBS2
BRINP1 MEIS3P1 RND3 COL6A2 FBN1 CHPF ANK2 PIGQP1 WLS NTM IFNWP19 ADAMTS1 ADAMTS5 LURAP1L AMOTL2 AHNAK2 HEPH LRIG3 TMEM158 ITGB5 UBE2D3P3 NCS1 DIP2C ADAMTS6 PCOLCE
RGMB GLIS3 PDLIM4 TMEM132B ANGPTL2 PTPRS TENM4 DSEL FNDC4 PCDHGC3 TBC1D16 ARMCX2 GAS6 SFRP1 ITGBL1 IFNE CSPG4P11 STX1A EGFR FJX1 CD276 LTBP2 IGFBP6 COL13A1 CEP170B
WWTR1 EPS8 EDIL3 KIRREL1 TMEM171 MYOF FBXL7 PLEC SIX2 MAGEC2 STEAP1B SLC2A12 KCTD16 POPDC3 ARHGEF25 CAVIN1 GNG12 GEM CAPN2 VASN LAMB2 FKBP10 EDNRA DOCK4 FHOD3
RAB11FIP5 ITGB1 NCKAP1 NFATC4 PRRX2 GAS1 C11orf87 TRAM2 GLIS1 DKK3 MYO1B SLC6A15 EMILIN1 VEGFA HSPA12A VEGFC SLC1A1 CBARP MAP1B LAMA3 LTBP1 RBFOX2 PRICKLE2 ITGA3 NTN4
ERRFI1 PCBP4 LRRC17 FSTL1 RHOBTB3 SPEG ADGRL2 PFN2 SNX7 HTRA1 SHC1 SPRY4 ANTXR1 MET RP11-310E22.6 CLCA2 SASH1 HOXC5 SYDE1 HOXC9 MEDAG TRGJ1 TRGJ2 RP11-81B10.2 TNS2
AC009336.19 HOXD8 GPC6 RP11-834C11.12 CLIC4 RP11-107K17.2 SMTN BNC2 EPB41L1 BCHE RP11-690C23.3 PCDHGA4 APP AC005077.5 RP11-368P15.2 SERPINE2 SEPTIN10 TWIST2 HOXD4 SERTAD4 RAI2 COL1A2 PLA2R1 IGF2BP3 IQCJ-SCHIP1
CPED1 IGFBP5 VAX2 OSMR ZNF862 GPHN SP8 CNOT12 RARG VPS37D CDC42BPB KCTD12 SEMA3C TFPI2 SVIL TWIST1 PTPN21 NPC1 PLPP3 PYGB ESM1 GLI3 RP11-115P21.1 AP1S1 C10orf62
IER5L FIBIN RP5-998G20.1 SV2A PCDHGA3 FAM20C MAB21L2 P3H3 EPAS1 MTCL1 GJA1 SERPINH1 TGFBR2 KIAA1549L DYNC1H1 RPS6KA2 SLC39A14 ANKH RCN3 ASPH EDRF1 EVC TBX3 CTXN1 KANK2
EXT1 ATOH8 PCGF2 PAPPA DPYSL3 CCDC89 MAP1A B4GALNT1 GJD3 EPHA2 SLC14A1 DVL1 INA FAP LLGL1 ITPRIPL2 ISLR RP11-544O24.2 CAMSAP2 C14orf132 TPBG CD151 HOXC10 TIMP3 KAZALD1
